bronchial epithelium
Homo sapiens, Harmonizome dataset TISSUES Experimental Tissue Protein Expression Evidence Scores

Set type: tissue
Association: protein-tissue associations by integrating evidence from experimental studies
Measurement: association by data aggregation

Genes (159):
S100A2, NPM1, RPS15A, PGAM4, IER3, RTN4, SLC25A3, PDLIM1, LAMC2, RPL41, LDHA, RPS11, RPS13, COX7A2, EEF2, HINT1, RPL36A, TMA7, NDRG1, RPS3A, NME2, NUP210L, KIF23, CD63, MYL6B,
RPL39, RPL34, RPL35, RPL32, RPL30, TGFBI, YWHAZ, RPL27A, PGAM1, EML6, TUBB6, RPLP1, RPLP0, HIF1A, RPS16, RPS15, SLC25A5, HSPA5, HSP90AA1, DSTN, RPS27A, TUBA4A, PRG1, COX8A, RPS7,
RPS6, TPT1, RPL23, RPL27, RPL24, RPL28, RPS8, RPS9, RPS5, FGFBP1, ARPC2, RPS26P6, POLR2L, TMSB4XP8, VIM, SNX22, RPS18, RPS19, RPS14, RPL14, RPL17, ATP5PB, FAU, MIF, PLEKHA7,
SAT1, MORF4L2, RPL19, RPL11, RPL10A, CALM2, RPS21, RPS28, RPS29, TMSB4X, COX6A1, RPL8, RPL9, RPL6, RPL4, RPL5, RACK1, FTH1, S100A11, S100A10, S100A14, CSTA, B2M, RPS23, RPS25,
RPS24, DDIT4, ENO1, FKBP1C, RPL17P9, RPL18A, LAMB3, SERPINB5, SNRPD2, PPA1, YBX1, UBA52, YWHAQ, PPIB, FDFT1, RPL37A, KRT6A, RPS26, CLIC1, H3-5, ATP5F1A, DDAH2, SPINT2, EEF1B2, PLS3,
CSTB, RHOA, RBFOX2, RPL37, TXNDC17, FLOT1, MYL6, ATP5MC3, LGALS3, LGALS1, S100A8, EIF1, S100A5, TXN, ANXA1, CHCHD2P9, KRT5, H2AZ1, G0S2, CAV1, ATP5F1B, ATP5F1E, KRT17, KRT14, KRT19,
TMSB10, MYL12A, ANXA8L1, UBB, UBC, LONP1, UQCRH, EIF3L, RPL35A
